Organism: Danio rerio
Source: Alliance of Genome Resources disease annotations
Evidence codes: IEA electronic annotation

Associated genes (27):
- atp6v0a1a (ATPase H+ transporting V0 subunit a1a): implicated via orthology, IEA based on VPH1 (Sce)
- atp6v0a1b (ATPase H+ transporting V0 subunit a1b): implicated via orthology, IEA based on VPH1 (Sce)
- atp6v0a2a (ATPase H+ transporting V0 subunit a2a): implicated via orthology, IEA based on VPH1 (Sce)
- atp6v0a2b (ATPase H+ transporting V0 subunit a2b): implicated via orthology, IEA based on VPH1 (Sce)
- atp6v1b2a (ATPase H+ transporting V1 subunit B2a): implicated via orthology, IEA based on VMA2 (Sce)
- atp6v1b2b (ATPase H+ transporting V1 subunit B2b): implicated via orthology, IEA based on VMA2 (Sce)
- ctsba (cathepsin Ba): marker via orthology, IEA based on Ctsb (Rno)
- ctsbb (cathepsin Bb): marker via orthology, IEA based on Ctsb (Rno)
- cyp11c1 (cytochrome P450, family 11, subfamily C, polypeptide 1): marker via orthology, IEA based on Cyp11b2 (Rno)
- rhcga (Rh family C glycoprotein a): implicated via orthology, IEA based on MEP2 (Sce)
- rhcgb (Rh family C glycoprotein b): implicated via orthology, IEA based on MEP2 (Sce)
- rhcgl1 (Rh family, C glycoprotein, like 1): implicated via orthology, IEA based on MEP2 (Sce)
- si:ch73-173p19.2 (si:ch73-173p19.2): implicated via orthology, IEA based on VPH1 (Sce)
- slc4a10a (solute carrier family 4 member 10a): implicated via orthology, IEA based on BOR1 (Sce)
- slc4a10b (solute carrier family 4 member 10b): implicated via orthology, IEA based on BOR1 (Sce)
- slc4a11 (solute carrier family 4 member 11): implicated via orthology, IEA based on BOR1 (Sce)
- slc4a1a (solute carrier family 4 member 1a (Diego blood group)): marker via orthology, IEA based on Slc4a1 (Rno) | implicated via orthology, IEA based on BOR1 (Sce), SLC4A1 (Hsa), Slc4a1 (Mmu)
- slc4a1b (solute carrier family 4 member 1b (Diego blood group)): implicated via orthology, IEA based on BOR1 (Sce), SLC4A1 (Hsa), Slc4a1 (Mmu) | marker via orthology, IEA based on Slc4a1 (Rno)
- slc4a2a (solute carrier family 4 member 2a): implicated via orthology, IEA based on BOR1 (Sce)
- slc4a2b (solute carrier family 4 member 2b): implicated via orthology, IEA based on BOR1 (Sce)
- slc4a3 (solute carrier family 4 member 3): implicated via orthology, IEA based on BOR1 (Sce)
- slc4a4a (solute carrier family 4 member 4a): implicated via orthology, IEA based on SLC4A4 (Hsa); IEA based on BOR1 (Sce), Slc4a4 (Mmu)
- slc4a4b (solute carrier family 4 member 4b): implicated via orthology, IEA based on BOR1 (Sce), Slc4a4 (Mmu); IEA based on SLC4A4 (Hsa)
- slc4a5a (solute carrier family 4 member 5a): implicated via orthology, IEA based on BOR1 (Sce)
- slc4a5b (solute carrier family 4 member 5b): implicated via orthology, IEA based on BOR1 (Sce)
- slc4a7 (solute carrier family 4 member 7): implicated via orthology, IEA based on BOR1 (Sce)
- tcirg1b (T cell immune regulator 1, ATPase H+ transporting V0 subunit a3b): implicated via orthology, IEA based on VPH1 (Sce)

Further genes annotated to more specific terms (2):
- ca2 (carbonic anhydrase 2)
- cahz (carbonic anhydrase)

Disease: renal tubular acidosis
A renal tubular transport disease characterized by the accumulation of metabolically produced acids with elevated plasma chloride, hyperchloremic metabolic acidosis.
Identifier: DOID:14219
Parent terms: is a renal tubular transport disease; is a Acidoses
Child terms with annotated genes: proximal renal tubular acidosis (2); autosomal recessive osteopetrosis 3 (2)
